Organism: Rattus norvegicus
Source: Gene Ontology annotations
Aspect: biological process
Evidence codes: IBA biological aspect of ancestor; IEA electronic annotation; ISO sequence orthology; ISS sequence or structural similarity

Genes annotated directly (3):
- Hsd17b10 (hydroxysteroid (17-beta) dehydrogenase 10): involved in, ISS; ISO
- Prorp (protein only RNase P catalytic subunit): involved in, ISS; IBA; IEA; ISO
- Trmt10c: involved in, ISS; IBA; IEA; ISO

GO term: mitochondrial tRNA 5'-end processing
The process in which the 5' end of a pre-tRNA molecule is converted to that of a mature tRNA in the mitochondrion.
Identifier: GO:0097745
Parent terms: is a mitochondrial RNA 5'-end processing; is a mitochondrial tRNA processing; is a tRNA 5'-end processing
